# transcription-coupled nucleotide-excision repair

Organism: Schizosaccharomyces pombe
Source: Gene Ontology annotations
Aspect: biological process
Evidence codes: IBA biological aspect of ancestor; IC inferred by curator; IEA electronic annotation; IMP mutant phenotype; ISS sequence or structural similarity; TAS traceable author statement

The nucleotide-excision repair process that carries out preferential repair of DNA lesions on the actively transcribed strand of the DNA duplex. In addition, the transcription-coupled nucleotide-excision repair pathway is required for the recognition and repair of a small subset of lesions that are not recognized by the global genome nucleotide excision repair pathway.

Genes annotated directly (10):
- atl1 (alkyltransferase-like protein Atl1): involved in, IMP PMID:22658721
- ckn1 (DNA repair ERCC8 family protein ckn1): involved in, IMP PMID:18794354; IEA; IBA
- cul4 (CLRC complex subunit, cullin 4): involved in, IMP PMID:18794354
- ddb1 (protein Ddb1): involved in, IMP PMID:18794354
- mug51: involved in, TAS PMID:39547223
- ptr8 (transcription factor TFIIH complex ERCC-3 subunit Ptr8): involved in, ISS PMID:17212653
- rhp26 (SNF2 family helicase Rhp26): involved in, IMP PMID:10480889; IMP PMID:18794354; IBA; IEA
- rpb9 (DNA-directed RNA polymerase II core subunit Rpb9): involved in, IBA
- SPOM_SPAC1B3.02C (Elf1 family transcription elongation factor): involved in, TAS PMID:38194460
- wdr21 (WD-repeat family protein wdr21): involved in, IC

Identifier: GO:0006283
Synonyms: TC-NER; transcription-coupled NER; transcription-coupled repair
Parent terms: is a nucleotide-excision repair
